Organism: Homo sapiens
Source: miEAA, NPInter precursor

microRNAs (1):
hsa-mir-30c-1

microRNA set: PARVG
